Set: Alpelisib
Species: Homo sapiens
Database: KEA3, KinomeScan library
Content: kinases bound by a drug in KINOMEscan assays

Kinases bound (11):
PIK3CA PIK3CB PIK3C2G ABL1 CLK2 PI4KB PIK3CD PIK3CG DYRK1B PHKG1 HIPK4
